Organism: Homo sapiens
Source: miEAA, GO Annotations indirect mature

microRNAs (36):
hsa-miR-106a-5p, hsa-miR-4458, hsa-miR-4316, hsa-miR-6760-3p, hsa-miR-100-3p, hsa-miR-4662b, hsa-miR-146a-5p, hsa-let-7a-5p, hsa-miR-4500, hsa-miR-520b-3p, hsa-let-7e-5p, hsa-miR-1208, hsa-miR-155-5p, hsa-let-7g-5p, hsa-miR-302d-3p, hsa-miR-124-3p, hsa-miR-4647, hsa-miR-302c-3p, hsa-let-7c-5p, hsa-miR-98-5p, hsa-miR-1-3p, hsa-miR-4677-3p, hsa-miR-499a-3p, hsa-miR-93-5p, hsa-miR-4426,
hsa-miR-202-3p, hsa-let-7d-5p, hsa-let-7b-5p, hsa-let-7i-5p, hsa-miR-203a-3p, hsa-miR-1294, hsa-let-7f-5p, hsa-miR-204-5p, hsa-miR-23a-3p, hsa-miR-335-5p, hsa-miR-499b-3p

microRNA set: regulation of single stranded viral RNA replication via double stranded DNA intermediate (GO:0045091)
